Organism: Danio rerio
Source: FishEnrichr library Phenotype GeneRIF Predicted zscore
Set type: genes predicted for the term from their co-expression with genes already linked to it

Genes (62):
ift38, cdkl1, itgb3a, cd2ap, racgap1, itga6b, top2a, cxadr, aldh1a2, ttll3, cfap53, ift88, esco2, sycp1, piwil1, klf2a, pgr, tmem67, ttk, hmgcs1, rnf213a, aurka, nusap1, ehd1b, plk1,
ift56, cdh1, cftr, foxj1a, cdk2, dzip1l, dhrs9, kif11, aspm, cyp17a1, gsdf, mustn1a, elavl2, dnaaf4, spint1a, st14a, ahi1, casp2, oc90, dmrt1, irag2, creb3l2, odad3, ncln, foxo1a,
daw1, cdc14aa, stk36, drc4, cetn4, plxnb2a.1, hmmr, slc2a10, jupa, cep72, kif17, ruvbl2

Gene list: cilium movement
